growth hormone receptor complex
Sus scrofa, Gene Ontology annotations

A receptor complex that consists of two identical subunits and binds growth hormone.

Identifier: GO:0070195
Parent terms: is a signaling receptor complex
Aspect: cellular component
Evidence codes: IBA biological aspect of ancestor

Genes annotated directly (3):
- LOC100620339 (colony stimulating factor 2 receptor subunit alpha): part of, IBA
- A0A8W4FK06: part of, IBA
- GHR (growth hormone receptor): part of, IBA
